GO term: regulation of intracellular lipid transport
Species: Rattus norvegicus
Database: Gene Ontology annotations
Description: Any process that modulates the frequency, rate or extent of the directed movement of lipids within cells.
Identifier: GO:0032377
Parent terms: is a regulation of lipid transport; is a regulation of intracellular transport
Regulates: regulates intracellular lipid transport
Child terms with annotated genes: negative regulation of intracellular lipid transport (6); positive regulation of intracellular lipid transport (5); regulation of intracellular sterol transport (13)
Aspect: biological process
Evidence codes: IBA biological aspect of ancestor; ISO sequence orthology; ISS sequence or structural similarity

Genes annotated directly (1):
- Tmem97 (transmembrane protein 97): involved in, ISS; IBA; ISO

Further genes annotated to more specific terms (13):
- Anxa2 (annexin A2)
- Nus1 (NUS1 dehydrodolichyl diphosphate synthase subunit)
- Ldlrap1 (low density lipoprotein receptor adaptor protein 1)
- Abca2 (ATP binding cassette subfamily A member 2)
- Mir185 (microRNA 185)
- Pcsk9 (proprotein convertase subtilisin/kexin type 9)
- Pparg (peroxisome proliferator-activated receptor gamma)
- Mir17 (microRNA 17)
- Mir106a (microRNA 106a)
- Scp2 (sterol carrier protein 2)
- Arv1 (ARV1 fatty acid homeostasis modulator)
- Mir27b (microRNA 27b)
- Abca12 (ATP binding cassette subfamily A member 12)
